Disease: episodic mitochondrial myopathy with optic atrophy and reversible leukoencephalopathy
Species: Caenorhabditis elegans
Database: Alliance of Genome Resources disease annotations
Description: A multiple mitochondrial dysfunctions syndrome characterized by childhood onset of progressive muscle weakness and exercise intolerance, with episodic exacerbation, that has material basis in homozygous mutation in the FDX2 gene on chromosome 19p13. Additional more variable features include optic atrophy, reversible leukoencephalopathy, and later onset of a sensorimotor polyneuropathy.
Identifier: DOID:0070734
Synonyms: Episodic mitochondrial myopathy with or without optic atrophy and reversible leukoencephalopathy; MEOAL; MMDS8; Multiple mitochondrial dysfunctions syndrome 8
Parent terms: is a autosomal recessive disease; is a multiple mitochondrial dysfunctions syndrome; is a optic atrophy; is a mitochondrial myopathy; is a Leukoencephalopathies
Evidence codes: IEA electronic annotation

Associated genes (1):
- fdx-2 (2Fe-2S ferredoxin-type domain-containing protein): implicated via orthology, IEA based on FDX2 (Hsa)
